Set: Neonatal Alloimmune Thrombocytopenia
Species: Homo sapiens
Database: Harmonizome dataset DisGeNET Gene-Disease Associations
Description: Low platelet count associated with maternal platelet-specific alloantibodies. (Human Phenotype Ontology, HP_0004809)
Link: https://www.disgenet.org/browser/0/1/0/C3853779
Set type: disease
Association: gene-disease associations curated from genetic association studies
Measurement: genetic association by data aggregation from genome-wide association and other genetic association studies

Genes (29):
- ITGA2B (integrin subunit alpha 2b)
- CACNB3 (calcium voltage-gated channel auxiliary subunit beta 3)
- MYH9 (myosin heavy chain 9)
- SAMHD1 (SAM and HD domain containing deoxynucleoside triphosphate triphosphohydrolase 1)
- PLA2G1B (phospholipase A2 group IB)
- ABO (ABO, alpha 1-3-N-acetylgalactosaminyltransferase and alpha 1-3-galactosyltransferase)
- IFIH1 (interferon induced with helicase C domain 1)
- RNASEH2B (ribonuclease H2 subunit B)
- PRB2 (proline rich protein BstNI subfamily 2)
- GP9 (glycoprotein IX platelet)
- TREX1 (three prime repair exonuclease 1)
- CD36 (CD36 molecule (CD36 blood group))
- ITGA2 (integrin subunit alpha 2)
- RICTOR (RPTOR independent companion of MTOR complex 2)
- HLA-DRB3 (major histocompatibility complex, class II, DR beta 3)
- PLA2G2A (phospholipase A2 group IIA)
- GP1BB (glycoprotein Ib platelet subunit beta)
- SAMD9 (sterile alpha motif domain containing 9)
- RNASEH2C (ribonuclease H2 subunit C)
- RNASEH2A (ribonuclease H2 subunit A)
- HLA-DRB4 (major histocompatibility complex, class II, DR beta 4)
- PLA2G6 (phospholipase A2 group VI)
- SLC10A2 (solute carrier family 10 member 2)
- CD109 (CD109 molecule)
- POU2F3 (POU class 2 homeobox 3)
- HPSE (heparanase)
- ITGB3 (integrin subunit beta 3)
- GP1BA (glycoprotein Ib platelet subunit alpha)
- ADAR (adenosine deaminase RNA specific)
